Organism: Homo sapiens
Source: Harmonizome dataset Klijn et al., Nat. Biotechnol., 2015 Cell Line Gene Expression Profiles
Set type: cell line
Association: gene-cell line associations by differential expression of gene across cell lines
Measurement: gene expression by RNA-seq

High expression (464):
PARG, GNAT2, SLC60A2, FGD4, PRMT9, TLN2, VARS2, COBLL1, LRRFIP1, MFHAS1, EYA3, AP2A2, MCU, HAPLN3, SLF2, RESF1, ZBTB10, CLTRN, GPRC5B, PKNOX1, NUAK1, LGR4, MECOM, POU5F1, SLC26A2,
PHEX, PRODH, LARP7, WHAMM, MSH4, CARMIL1, IGF2BP3, HEXIM2, ANK1, PTPRJ, GNAI1, PPM1B, GLS, SUCLA2, SHROOM3, SLC39A4, KCTD1, LAMC1, USP46, RBKS, PAX8, POGLUT2, FGF18, SPON1, WDR91,
MPC2, NHS, C4orf46, ARMH4, NEK10, SLC39A10, CD2AP, CAMKMT, CORIN, AOC2, VPS41, PTPRM, TENT4B, KCNC4, SEMA4G, SPRY1, NID2, POFUT3, FBXO8, RIBC1, TGFBR3, KNOP1, MAP4K3, ASRGL1, PATJ,
SETD9, PTPN3, SPTLC2, C12orf75, ANXA4, LOC100506257, BABAM2, SLC3A1, DEPDC1B, CDR2L, REST, PARD6B, ANKRD33B, DGCR11, DNA2, CEP78, CAPZA2, EPB41L5, ZNF326, MTMR6, MEX3D, ZNF395, FZD3, SLC13A4, DCPH1,
COL18A1, LOC100128979, MPI, DAPK1, LAMA5, LOC644762, SLC25A30, RASL11B, MRPL43, HOXB3, RRAS2, RIPK2, GLDC, SVIL, TTC23, TES, RNASET2, RAPGEF3, SSH2, UTRN, SPTBN2, ULBP3, RAPGEF6, MIER3, ENC1,
LMO4, JAG1, ADCY10, WDR82, CORO6, RSPRY1, TCTN3, COL4A2, LRRC8C, SGCE, GJC1, SCAF11, WWC2, WASHC4, ERI1, CD320, SESTD1, DHX15, KIRREL1, RAPSN, CLINT1, ZGRF1, SKP2, DNAH5, MBIP,
SAMD8, TMCC3, ICE1, SRGAP1, DLG2, FLYWCH1, TSPAN14, RAP2A, TTLL4, GLIS3, LOC389906, ZHX2, KLB, PDHB, MINDY2, CLUL1, BACC1, LOC100506124, MUM1, TENT5A, PSAT1, ALDH18A1, CSPG5, ZNF483, SPTBN5,
NPHP3-ACAD11, CDKN2AIP, UBA1, IPO5, C1orf226, AKAP19, AOC3, CCNG2, ZBTB24, MAP3K1, RNR2, XPC, TKT, RPL23AP64, RPL13AP20, HS6ST1, SNX2, NAA30, LOC90784, LRP6, DYNLL1, SCARA3, PRICKLE1, LINC01963, SLC22A1,
ESYT1, SHPK, RBM44, ZC3HAV1L, REV3L, SENP3-EIF4A1, DHX29, LINC01140, SEMA6A, SNORD77, FRMD4A, FOXC1, STXBP4, ABCC4, ACAD11, MT-TD, M1AP, CDCA7, PARD3B, ANKRD36BP1, BAG2, GPAT3, DNAJC15, NAPEPLD, NUP35,
TIPIN, PARD3, EEF1E1, TCERG1, SOX13, USP46-DT, KCP, USPL1, ZNF320, RFK, FBXO21, PRDX3, VWA7, HOOK1, ADAP2, COMMD8, TOB2, RAI14, TOGARAM2, BABAM2-AS1, RND2, PLS3, CLSTN1, ALDH8A1, RBPMS,
MIR497HG, NTN4, ARRDC3, DOCK1, LOC145837, CENATAC, GGT7, EIF4A1, ELP5, SLC25A29, DARS1, ATP11A, NRIP1, FCGBP, BIN1, HELLS, CXorf38, TBR1, FOSL2, PAQR7, MMP11, DFFA, NFAT5, CCNJ, OPHN1,
CFD, ADH5, WWC1, TNNC1, FLJ45513, CDC7, PCBD1, CCDC13, ZNF823, HSPA12A, SNORD79, GXYLT1, DNM3, YWHAH, ADAM10, NSUN4, HEXB, CEP44, SUGT1, LASP1NB, DENND5B, PTCH2, IQCK, EEF1E1-BLOC1S5, DGCR6,
ADCY5, CACHD1, TMEM52, INE1, NLN, ZBED3, RPS6KA1, FRAS1, POMGNT2, LPIN3, SNX6, RAB3B, SEMA6C, S100A4, ZNF558, PLEKHA1, NFKBIZ, SMARCE1, NR2F2, AHNAK, FNIP2, CCR10, SNRPGP15, PLXNB2, TXNDC12,
PRKX, ZHX3, RRP9, HIPK2, MITF, KCNJ13, NPC1L1, CTNS, SSBP4, NUDT15, POU2F1, FOXN2, ANKRD31, CAT, CC2D2B, MT-TM, LOC100653137, BDNF, ANXA5, KLHL13, PIERCE1, CNKSR3, RC3H1, GSTM3, SAYSD1,
CDH23, TMEM139, PPID, KANK3, FABP3, RNF2, MTA3, SLC38A1, MFGE8, ITPA, OSGEPL1, RPL22L1, NUP58, NIFK, GCNA, SNORD19, PEG10, MLLT10, GNRH2, CCDC134, PATL1, FAM151B, KIF23, SLC48A1, MT-TL1,
NT5C3B, SUMF2, FZD4, ANAPC4, FAM135A, HAP1, CKS2, TUBB4A, SLC66A3, MIER1, NUAK2, CELSR1, FAM171B, ORC1, SEMA6B, ZFAND5, DDX52, CCDC150, WDR47, RAB17, BCL2L15, ZNF561, CBX6, SENP7, DDX19A,
MPZL1, VDAC3, ADAM11, CCDC62, CNEP1R1, METTL27, HNRNPLL, SNX7, AKAP5, MMP15, ATL2, ADCY10P1, BDNF-AS, ALS2, DPYD, SEPTIN11, UBE2D1, SLC35G1, RBMS1, CCT3, P4HA1, IKBKE, EMILIN3, HOXB9, BDH2,
PTAR1, CIAPIN1, MRPL33, KPNA2, ANK2, BCL2L1, LRRC8D, PRKCI, PSTPIP2, RIC8B, USP3, EXOSC2, CPNE2, UGCG, ZMYM3, TIMCC, CAMK2D, RAB34, ZFYVE9, STAT3, TNRC6B, NFRKB, STX3, CHST7, MT-TS1,
FAS, LRRC40, DHX9, ZBTB34, IGF2BP2, PROCR, CSPP1, GLUD1, TPD52L1, HKDC1, GEMIN2, UBXN4, SGMS1, PIGS

Low expression (555):
PDZD11, SCAF4, CMTR2, NT5C1B, IFT27, PPP1R3F, RAB3GAP2, ZNF23, TUBA8, UVRAG, EBP, FANCF, OSBPL7, MIAT, NME4, PDCD10, CCDC15, AIFM2, AGAP2, AGAP2-AS1, MSH6, MCF2L2, DCAF10, CIMIP2B, JADE2,
GLYR1, KLF7, R3HDM2, ARMCX3-AS1, CD72, SRP14-DT, SEC31A, DLK2, PRSS27, LOC653739, JAK1, CDKL3, UBALD2, LNP1, UBE2N, APC2, DENR, BEGAIN, WDTC1, TIPARP, ARMCX6, MADD, LTN1, EPCIP-AS1, SMAP1,
TRIM68, KHDC1, ST20, UCN, ARV1, ZNF251, FER1L5, MAP3K7CL, SATB2, LURAP1L, IL11, CEP164, ZNF253, C2, PTGR3, NR4A2, AMDHD1, GGPS1, SLC16A13, MED10, FLT3LG, SHC4, FRAT1, XTBD1, ZDHHC14,
PLP2, FBRS, HPCA, MTLN, ZBTB18, SWI5, B3GAT2, POU2F2, SMARCA2, SAP30L, PITPNA, LINC-PINT, MAN1A1, TIPARP-AS1, NUP50-DT, ENDOV, TCFL5, TMEM220, ST20-AS1, CCT6B, TBC1D4, NDUFC2, ZSWIM3, CD4, CD14,
IFIH1, RASA1, SPA17, TIMMDC1, RAB41, GDAP1, ACAD10, TRIM54, ZNF575, RAB7A, COX17, ZFAND2A, NAPG, C6orf89, LOC646999, ATG13, RNA28S5, ANKH, DNAH11, SCARNA10, TRPS1, WBP2, KRR1, CTNNBL1, PSMG3-AS1,
FRG1BP, CIDEC, CCZ1, LYG2, ZSCAN30, CACNA1A, MLH1, NIM1K, ZNF827, LOC100507412, TCP10L, LOC100507283, CDK6, SATB1, ACYP2, LOC100506354, GALR2, GRIN2C, CDCA7L, YRDC, PPP2R3B, GLMP, GLIPR1, MIR4754, ANTXR2,
SMIM11, UBE3B, DPH3P1, KNDC1, LOC100506674, ARMCX3, TCEAL8, FBXO45, LOC642236, SLC38A12, SANBR, OSER1-DT, GLIPR1L1, DPP7, TMC3, SKIC3, SLC25A46, TLR9, RNF39, GATM, GRK5, PODNL1, CDH26, LINC00667, ZNF35,
ACP7, FAM241A, RBP5, LOC390937, EML6, ZNF213, TERF2, LOC100134091, LOC646214, CHIC1, BCL6, SETD7, LOC100507291, THAP2, CATSPER2P1, LHPP, LOC100507033, FAHD2B, RAD23A, ZSCAN12, METTL25B, FAM111B, RAB38, TLE4, RAG1,
PHF20, CLK3, C1orf74, TRAF3IP3, UPB1, ARRDC1-AS1, HDHD2, RELL2, KCTD5, TRABD2A, PIERCE2, UBE2L6, CPNE5, FRMD3, ZCWPW1, C5orf34, JUNB, ANGPTL6, AK9, RBM26-AS1, EEA1, TRIM34, PBX3, ENOX2, CCDC30,
ZSWIM9, LOC286190, CCDC34, GIPR, ALKBH3, SNHG28, DORIP1, RB1CC1, ARHGEF1, C6orf136, LINC01530, TMEM79, WDR24, LOC100129518, PPP3CA, FBXO41, RAB42, TSPAN31, KLHL20, ANKMY1, IFI27L2, PIK3CB, MAFG-AS1, CPNE1, CIRSR,
GRIK1, FAM151A, SLC9A5, ZNF462, H1-4, ZBTB12, SLC30A5, TMEM101, MYD88, NFIA, TRIM6-TRIM34, TSHZ1, KCNAB2, ARID3C, EPM2A, IGF1R, ZC3H6, CUL3, NDUFC2-KCTD14, ROCK1, BST1, TMEM116, TSPOAP1-AS1, RTN4RL2, ZNF671,
DST, RN7SL1, RAD51D, WWC3, DUSP10, MID1IP1, LOC100134368, OAS2, ZBTB22, ZNF114, STX1B, GPRASP1, NCOA1, ROCK1P1, GJA9, SLC16A14, NLRP1, MYBPC2, TMEM106A, ACAT2, RRM2, ATXN2, CEP63, ZNF154, CTHRC1,
MYO1H, PPP3CA-DT, MYLK4, SMIM45, TMEM240, PDCD6, WDR44, HSPBAP1, CABLES2, AURKC, MORN1, TCAF2, TGFB1, NFIB, LMLN, AGBL2, ZNF189, ZNF407-AS1, SH3RF1, LOC283335, CNOT3, SSC5D, SUPT4H1, LACTB2, ROM1,
MX2, FTCDNL1, FAM43A, TRAPPC10, C5, H4C3, AIFM3, MFSD6, MAX, ANKRD26, RAG2, SHOX2, MEIS1, PPIA, SLC12A6, RGL2, NAALADL1, MRPL42, KLHDC1, INO80B, DNAJC22, DNAJC14, FBXO36, GATD3, PLA2G4C,
TAOK3, SLU7, CLEC4A, CDHR2, KDM4D, EPS8, ZER1, H2BC18, WIPI1, HMGA1, PAXIP1-DT, FMN1, WDR53, RPTOR, MGC16142, FAM111A, LINC00310, SMPDL3A, GP6, PIGX, GPALPP1, TCHP, CMAS, IFT46, ZNF300,
TARS3, SENP2, SENP5, ZNF213-AS1, GALK2, MIPEPP3, DNAAF10, LOC646778, GPR176, LOC100506804, KCTD12, KCTD13, GPRASP2, SHFL, RNF146, MTCL3, PSMB8, OARD1, THAP10, HACD1, MCCC1, DNAJB6, ABCC11, TMEM243, NSF,
LOC100131655, TCF4, ZC3H8, DDX27, MAP3K7, LOC407835, RHOBTB3, IL16, FOSB, SLC39A3, FRMD5, HSD17B6, PTENP1, USP13, DISP2, H3-5, ALG1L2, SLC22A4, ICAM1, AKIRIN2, CSRNP1, THEM4, GUCA1B, CDK14, ASB7,
ZNRF2, DEMA1, FBXL19-AS1, SCRN2, TMEM44, ZFYVE27, GXYLT2, FEZ1, ELL2, TMT1B, LONRF3, TRIM44, JAKMIP3, OAS1, TMEM217, SLC20A1, UNC79, FBXW8, HMGN2P46, AAMDC, VESTAR, FLOT1, ASF1B, PFN4, RARRES1,
CACNA1C, WASHC3, TAF1A-AS1, RBAKDN, PHF2, LINC02878, TCEA3, NPR2, OGDH, IPO11, GOLGA3, BTBD18, TRMT2B, PPP1R11, STX5, CBR3-AS1, KICS2, NAA15, TBC1D23, KLC4, TANK, LOC100132352, STAMBPL1, RPPH1, HSPB6,
ATP6V0A2, P2RX5, TFR2, ANKRD13A, VRK3, PLIN2, SPHK1, ZNF444, GFOD1, C1QTNF9B, NBR2, XXYLT1, RGMB-AS1, SIN3A, ALG3, STAP2, MT1E, SVIP, COA8, ACOX3, KCTD15, SIAH2, LOC728323, EIF2B3, RBM27,
RN7SL2, GPR137, ORAI2, MOB3C, DCAF17, SMIM3, NXPH4, TRIM41, LRRC24, ABCB8, WFDC3, TAB3, USF2, SIAE, PPME1, QDPR, DCAF7, GABARAPL2, B3GNT9, FAM86DP, STAT5A, LEKR1, BZW2, CNTD1, MRPL53,
BOD1L1, SPATA25, TNS2, STARD7-AS1, MORC4, KRCC1, GUCD1, RARA, ZNF19, OPN3, LOC645405, MARCHF9, CHAD, ROBO3, FOXK2, SCAF8, LOC100129534, LRCH1, SLC43A1, APOBR, MSH3, NMRK1, SEC14L1P1, POTEI, NPR3,
GNRHR, TAPT1-AS1, NUDT17, CYP4V2, LEO1

Set: IGROV-1
